# advanced sleep phase syndrome

Organism: Xenopus tropicalis
Source: Alliance of Genome Resources disease annotations
Evidence codes: IEA electronic annotation

A sleep disorder that involves an altered circadian rhythm resulting in falling asleep in early evening and awaking very early in the morning.

Associated genes (5):
- aanat (aralkylamine N-acetyltransferase): implicated via orthology, IEA based on AANAT (Hsa)
- csnk1d (casein kinase 1 delta): implicated via orthology, IEA based on CSNK1D (Hsa), HRR25 (Sce)
- csnk1e (casein kinase 1 epsilon): implicated via orthology, IEA based on HRR25 (Sce)
- per2 (period circadian regulator 2): implicated via orthology, IEA based on PER2 (Hsa)
- per3 (period circadian regulator 3): implicated via orthology, IEA based on PER3 (Hsa)

Further genes annotated to more specific terms (2):
- timeless (timeless circadian regulator)
- cry1 (cryptochrome circadian regulator 1)

Identifier: DOID:0050628
Synonyms: circadian rhythm sleep disorders; disturbed nyctohemeral rhythm; disturbed nyctohemeral rhythms; familial advanced sleep-phase syndrome; non 24 hour sleep wake disorder; nonorganic sleep wake cycle disorders
Parent terms: is a autosomal dominant disease; is a sleep disorder; is a Dyssomnias; is a Chronobiology Disorders; is a Occupational Diseases
Child terms with annotated genes: advanced sleep phase syndrome 4 (1); advanced sleep phase syndrome 1 (1); advanced sleep phase syndrome 2 (1); advanced sleep phase syndrome 3 (1); delayed sleep phase syndrome (1)
